RNA-DNA hybrid ribonuclease activity
Candida parapsilosis CDC317, Gene Ontology annotations

Catalysis of the endonucleolytic cleavage of RNA in RNA-DNA hybrids to 5'-phosphomonoesters.

Identifier: GO:0004523
Synonyms: calf thymus ribonuclease H activity; ribonuclease H activity; RNase H activity
Parent terms: is a RNA endonuclease activity producing 5'-phosphomonoesters, hydrolytic mechanism
Aspect: molecular function
Evidence codes: IEA electronic annotation

Genes annotated directly (1):
- KEM1 (chromatin-binding exonuclease): enables, IEA
